cell proliferation in hindbrain
Mus musculus, Gene Ontology annotations

The multiplication or reproduction of cells, resulting in the expansion of a cell population in the hindbrain.

Identifier: GO:0021534
Parent terms: is a neural precursor cell proliferation; part of hindbrain development
Child terms with annotated genes: cell proliferation in external granule layer (7)
Aspect: biological process
Evidence codes: ISO sequence orthology

Genes annotated directly (1):
- C5ar1 (complement component 5a receptor 1): involved in, ISO

Further genes annotated to more specific terms (7):
Atf5 Gbx2 Psmg1 Rere Rora Shh Zfp423
